Organism: Gallus gallus
Source: Gene Ontology annotations
Aspect: molecular function
Evidence codes: IEA electronic annotation

Genes annotated directly (2):
- VDR (vitamin D (1,25- dihydroxyvitamin D3) receptor): enables, IEA
- NR1H4: enables, IEA

GO term: bile acid nuclear receptor activity
A nuclear receptor activity regulated by a bile acid binding and modulating the transcription of specific gene sets transcribed by RNA polymerase II.
Identifier: GO:0038186
Parent terms: is a nuclear receptor activity
